Organism: Mus musculus
Source: Enrichr library MGI Mammalian Phenotype Level 4 2024
Set type: genes associated with a phenotype
Resource: http://www.informatics.jax.org/

Genes (18):
- Atrn (attractin)
- Cacna2d2 (calcium channel, voltage-dependent, alpha 2/delta subunit 2)
- Dbx1 (developing brain homeobox 1)
- Galc (galactosylceramidase)
- Gli3 (GLI-Kruppel family member GLI3)
- Hgs (HGF-regulated tyrosine kinase substrate)
- Lpo (lactoperoxidase)
- Mycn (Mycn proto-oncogene, bHLH transcription factor)
- Ndufs4 (NADH:ubiquinone oxidoreductase core subunit S4)
- Phox2b (paired-like homeobox 2b)
- Pou4f1 (POU domain, class 4, transcription factor 1)
- Rap1gds1 (RAP1, GTP-GDP dissociation stimulator 1)
- Scube1 (signal peptide, CUB domain, EGF-like 1)
- Trappc9 (trafficking protein particle complex 9)
- Ube4b (ubiquitination factor E4B)
- Uchl1 (ubiquitin carboxy-terminal hydrolase L1)
- Vac14 (Vac14 homolog (S. cerevisiae))
- Zfp423 (zinc finger protein 423)

Gene list: Abnormal Medulla Oblongata Morphology MP:0000846
